microRNA set: regulation of acyl-CoA biosynthetic process
Species: Homo sapiens
Database: miEAA, miRPathDB GO Biological process mature

microRNAs (2):
- hsa-miR-6132
- hsa-miR-6836-5p
